Pseudis paradoxa: curated Gene Ontology annotations
Source: UniProt-GOA
Evidence codes: EXP inferred from experiment; IDA direct assay

extracellular region (cellular component, GO:0005576)
- P83188 (Pseudin-1): located in, EXP PMID:11689009
- P83189 (Pseudin-2): located in, EXP PMID:11689009
- P83190 (Pseudin-3): located in, EXP PMID:11689009
- P83191 (Pseudin-4): located in, EXP PMID:11689009

defense response to fungus (biological process, GO:0050832)
- P83188: involved in, IDA PMID:11689009
- P83189: involved in, IDA PMID:11689009
- P83190: involved in, IDA PMID:11689009
- P83191: involved in, IDA PMID:11689009

xenobiotic metabolic process (biological process, GO:0006805)
- P83188: involved in, IDA PMID:11689009
- P83189: involved in, IDA PMID:11689009
- P83190: involved in, IDA PMID:11689009
- P83191: involved in, IDA PMID:11689009
